Organism: Homo sapiens
Source: Enrichr library DisGeNET
Set type: genes associated with a disease
Resource: https://www.disgenet.org

Genes (42):
- PRF1 (perforin 1)
- EPHX1 (epoxide hydrolase 1)
- MYC (MYC proto-oncogene, bHLH transcription factor)
- CDKN2A (cyclin dependent kinase inhibitor 2A)
- NEDD9 (neural precursor cell expressed, developmentally down-regulated 9)
- BCL10 (BCL10 immune signaling adaptor)
- SCYL1 (SCY1 like pseudokinase 1)
- CBS (cystathionine beta-synthase)
- BCL6 (BCL6 transcription repressor)
- IFNA2 (interferon alpha 2)
- CYP2E1 (cytochrome P450 family 2 subfamily E member 1)
- BCL2 (BCL2 apoptosis regulator)
- NFKB1 (nuclear factor kappa B subunit 1)
- CASP10 (caspase 10)
- TYMS (thymidylate synthetase)
- TIMP1 (TIMP metallopeptidase inhibitor 1)
- CDH13 (cadherin 13)
- CD19 (CD19 molecule)
- CHEK2 (checkpoint kinase 2)
- HLA-G (major histocompatibility complex, class I, G)
- FPGS (folylpolyglutamate synthase)
- SHMT1 (serine hydroxymethyltransferase 1)
- BHMT (betaine--homocysteine S-methyltransferase)
- RAD54B (RAD54 homolog B)
- CCND1 (cyclin D1)
- CD22 (CD22 molecule)
- MIR155 (microRNA 155)
- TFRC (transferrin receptor)
- CSF2 (colony stimulating factor 2)
- HLA-DRB1 (major histocompatibility complex, class II, DR beta 1)
- NFKB2 (nuclear factor kappa B subunit 2)
- RTEL1 (regulator of telomere elongation helicase 1)
- TP53 (tumor protein p53)
- YY1 (YY1 transcription factor)
- MTHFR (methylenetetrahydrofolate reductase)
- MMP9 (matrix metallopeptidase 9)
- GAPDH (glyceraldehyde-3-phosphate dehydrogenase)
- CDH1 (cadherin 1)
- HYAL2 (hyaluronidase 2)
- RAD54L (RAD54 like)
- IL10 (interleukin 10)
- CSF3 (colony stimulating factor 3)

Gene list: High Grade Lymphoma (neoplasm)
